# 7-methylguanosine RNA capping (GO:0009452)

Organism: Caenorhabditis elegans
Source: WormEnrichr library Coexpression Predicted GO Biological Process 2018
Set type: genes predicted for the term from their co-expression with genes already linked to it

Genes (150):
wht-2, pold-2, usp-46, rad-50, mtr-4, tim-1, slc-17.2, inx-14, pold-1, mett-10, cdk-11.1, imp-1, Y55F3AM.9, rnr-1, sin-3, T16G12.6, meg-4, nop-1, gphr-1, apc-10, R05D3.8, fbf-1, ctf-4, T07F8.4, ulp-2,
ctf-8, cec-3, mre-11, apc-1, spn-4, trm-1, gna-2, C24F3.2, mom-2, gon-4, cid-1, plrg-1, mex-6, athp-2, cel-1, tftc-3, srgp-1, C47E12.2, ubq-1, vrk-1, zen-4, ncbp-1, him-17, npp-15, fbxl-2,
hira-1, glp-1, sna-1, pgs-1, pash-1, cdk-1, natc-1, capg-2, lex-1, ndc-80, rcor-1, dvc-1, sel-10, ruvb-1, slx-1, spd-2, pafo-1, polk-1, sun-1, ani-3, aspm-1, ani-2, sir-2.1, mes-4, czw-1,
npp-10, zif-1, isw-1, cdk-8, div-1, exo-1, smn-1, madf-8, zfp-2, spsb-2, snpc-1.1, cogc-2, apr-1, cku-70, patr-1, cids-2, ints-2, tbg-1, edc-3, toca-2, lin-35, ify-1, tag-124, gon-14, cfp-1,
pri-1, vps-39, tut-2, efl-1, gad-1, T12C9.7, sws-1, drp-1, plk-1, mes-6, spt-16, mes-1, pir-2, mcm-4, meg-2, rpa-1, fem-3, pink-1, fan-1, lrr-1, npp-16, eef-1G, brd-1, mcm-7, hsr-9,
orc-1, orc-5, npp-21, him-1, rsa-1, mans-4, skpt-1, gro-1, rsa-2, rbbp-5, smu-1, ztf-3, mtg-1, F40F8.11, dsh-2, him-10, nasp-2, eri-1, xpg-1, wapl-1, smc-4, lag-1, nfyc-1, san-1, pole-1
